# regulation of neutrophil mediated killing of gram-negative bacterium

Organism: Mus musculus
Source: Gene Ontology annotations
Aspect: biological process
Evidence codes: IMP mutant phenotype

Any process that modulates the rate, frequency or extent of neutrophil mediated killing of a gram-negative bacterium, the directed killing of a gram-negative bacterium by a neutrophil.

Genes annotated directly (1):
- Cxcl5 (C-X-C motif chemokine ligand 5): acts upstream of or within, IMP PMID:20643340

Further genes annotated to more specific terms (1):
F2rl1

Identifier: GO:0070951
Parent terms: is a regulation of neutrophil mediated killing of bacterium
Regulates: regulates neutrophil-mediated killing of gram-negative bacterium
Child terms with annotated genes: positive regulation of neutrophil mediated killing of gram-negative bacterium (1)
